Organism: Homo sapiens
Source: miEAA, GO Annotations indirect mature

microRNAs (164):
hsa-let-7b-5p, hsa-miR-1-3p, hsa-miR-10a-5p, hsa-miR-10b-5p, hsa-miR-1199-5p, hsa-miR-1225-3p, hsa-miR-1228-5p, hsa-miR-1233-3p, hsa-miR-124-3p, hsa-miR-1247-3p, hsa-miR-1256, hsa-miR-125b-5p, hsa-miR-126-5p, hsa-miR-1273h-5p, hsa-miR-129-5p, hsa-miR-1292-3p, hsa-miR-1323, hsa-miR-133a-3p, hsa-miR-133b, hsa-miR-141-5p, hsa-miR-149-3p, hsa-miR-15a-5p, hsa-miR-15b-5p, hsa-miR-16-1-3p, hsa-miR-16-5p,
hsa-miR-181a-5p, hsa-miR-181b-5p, hsa-miR-181c-5p, hsa-miR-181d-5p, hsa-miR-1827, hsa-miR-183-3p, hsa-miR-186-5p, hsa-miR-195-5p, hsa-miR-223-3p, hsa-miR-2467-3p, hsa-miR-26b-5p, hsa-miR-3065-3p, hsa-miR-30b-3p, hsa-miR-30c-1-3p, hsa-miR-30c-2-3p, hsa-miR-31-3p, hsa-miR-3122, hsa-miR-3182, hsa-miR-3190-5p, hsa-miR-339-5p, hsa-miR-340-5p, hsa-miR-34b-3p, hsa-miR-34c-3p, hsa-miR-3606-5p, hsa-miR-3613-3p,
hsa-miR-3614-5p, hsa-miR-3617-3p, hsa-miR-3622a-3p, hsa-miR-3622b-3p, hsa-miR-3646, hsa-miR-3662, hsa-miR-3678-3p, hsa-miR-3689a-3p, hsa-miR-3689b-3p, hsa-miR-3689c, hsa-miR-3689d, hsa-miR-371b-5p, hsa-miR-373-5p, hsa-miR-377-5p, hsa-miR-383-3p, hsa-miR-3912-5p, hsa-miR-3913-5p, hsa-miR-3924, hsa-miR-3926, hsa-miR-3929, hsa-miR-424-5p, hsa-miR-4262, hsa-miR-4303, hsa-miR-432-5p, hsa-miR-4421,
hsa-miR-4433a-3p, hsa-miR-4452, hsa-miR-4468, hsa-miR-4478, hsa-miR-450a-1-3p, hsa-miR-455-3p, hsa-miR-4649-3p, hsa-miR-4659a-3p, hsa-miR-4659b-3p, hsa-miR-4684-5p, hsa-miR-4693-3p, hsa-miR-4697-3p, hsa-miR-4698, hsa-miR-4722-5p, hsa-miR-4728-5p, hsa-miR-4756-3p, hsa-miR-4768-3p, hsa-miR-4778-3p, hsa-miR-4795-3p, hsa-miR-484, hsa-miR-485-5p, hsa-miR-493-5p, hsa-miR-497-5p, hsa-miR-500a-3p, hsa-miR-500b-3p,
hsa-miR-505-5p, hsa-miR-541-3p, hsa-miR-544b, hsa-miR-548ae-3p, hsa-miR-548ah-3p, hsa-miR-548aj-3p, hsa-miR-548am-3p, hsa-miR-548aq-3p, hsa-miR-548j-3p, hsa-miR-548o-3p, hsa-miR-548s, hsa-miR-548x-3p, hsa-miR-555, hsa-miR-5582-3p, hsa-miR-5586-3p, hsa-miR-5587-5p, hsa-miR-5699-3p, hsa-miR-591, hsa-miR-593-3p, hsa-miR-6086, hsa-miR-6134, hsa-miR-615-3p, hsa-miR-616-5p, hsa-miR-6499-3p, hsa-miR-6500-3p,
hsa-miR-6502-3p, hsa-miR-6513-5p, hsa-miR-6516-5p, hsa-miR-654-5p, hsa-miR-665, hsa-miR-6732-3p, hsa-miR-6740-3p, hsa-miR-6748-3p, hsa-miR-6751-3p, hsa-miR-6760-3p, hsa-miR-6765-3p, hsa-miR-6779-5p, hsa-miR-6780a-5p, hsa-miR-6785-5p, hsa-miR-6788-5p, hsa-miR-6799-5p, hsa-miR-6808-5p, hsa-miR-6818-3p, hsa-miR-6838-5p, hsa-miR-6849-3p, hsa-miR-6851-5p, hsa-miR-6880-5p, hsa-miR-6883-5p, hsa-miR-6884-5p, hsa-miR-6893-5p,
hsa-miR-6895-3p, hsa-miR-7106-5p, hsa-miR-7152-5p, hsa-miR-7160-5p, hsa-miR-7162-3p, hsa-miR-7847-3p, hsa-miR-7850-5p, hsa-miR-7854-3p, hsa-miR-7977, hsa-miR-8064, hsa-miR-887-5p, hsa-miR-888-5p, hsa-miR-9-5p, hsa-miR-940

microRNA set: vesicle fusion with vacuole (GO:0051469)
